protein localization to photoreceptor outer segment
Macaca mulatta, Gene Ontology annotations

A process in which a protein is transported to, or maintained in, a location within a photoreceptor outer segment.

Identifier: GO:1903546
Synonyms: protein localisation in photoreceptor outer segment; protein localisation to photoreceptor outer segment; protein localization in photoreceptor outer segment
Parent terms: is a protein localization to non-motile cilium
Aspect: biological process
Evidence codes: IBA biological aspect of ancestor; IEA electronic annotation

Genes annotated directly (2):
- PCARE (photoreceptor cilium actin regulator): involved in, IBA
- SPATA7 (spermatogenesis associated 7): involved in, IEA
